Organism: Homo sapiens
Source: ChEA3 tissue library, all tissues
Content: genes co-expressed with the factor in samples of this tissue

Co-expressed genes (300):
POMGNT1, TAB1, ZNF875, RP11-399E6.2, NIFK, AC009474.2, FBXO6, ABI3, RPS12P18, RP11-464D20.2, NIFKP3, STK10, OLFML2A, RP11-321A17.3, ZNF142, RPL31P3, ATP5MC2P4, RPS8P10, RPL23AP91, RPL23AP17, RP4-631H13.6, RPL36AP21, RPS12P23, RP11-522B15.1, RPL27AP,
RPL10P14, RPL23AP77, RPL23AP96, RP11-983G14.3, STX18, NDUFB2, RPSAP19, SLFN13, VAMP1, RPL14P3, ZNF444, ERCC2, RPL23AP46, TPT1P9, VEGFB, KCTD10, RPL31, AHCYL2, C10orf55, SIRT7, RPL36AP15, SNAI3, RPL23AP15, RP11-561C5.4, RPL17P44,
ACBD5, RP11-57C19.2, RPL36AP43, SEMA7A, RP11-85G20.2, BCAP31P1, IRF4, ACCS, CD244, PIK3R6, SH3BP1, OSBPL5, CCL22, ANKRD33B, CYTH1, ZC3H18, RP11-346C16.4, RPL23AP58, FCER2, RP11-477G18.1, RPL31P49, ANKRD18A, AICDA, CREB3, ARHGEF15,
HMX3, TEX11, GPR55, UCHL5, ATP5PDP4, EBI3, RPL37P23, RPL36AP13, RP11-771F20.1, LYLDT1, ESYT3, IL21R, POLR2E, TNFRSF13B, CLIC3, PRR14, ANGPTL6, TGFB1I1, RP11-112J1.1, RAX2, AB019441.29, ZBTB32, RP3-476K8.4, EEF1A1P14, EIF2B5,
ARHGAP17, CD22, RPL36AL, RFTN1, RUNX3, FNBP4, DUSP2, TNFRSF8, RP11-486A14.1, POLRMT, ATP1B4, SNX31, GCSAM, NFKBIE, GPR15, PPP2R2A, ANXA6, HYAL1, PLCE1, IKZF2, FNBP1, CD70, RP11-302I18.1, CPT1C, ARPC5L,
RP5-1198O20.5, PML, RHOC, RPL23AP42, AHRR, HGS, NEK6, CHCHD2P6, MKNK2, PPAN-P2RY11, RP11-170M17.2, TNFSF9, PPP1R16B, MYO1G, CD80, PEX19, ASB2, GADD45B, VWA5B1, ZNF584, IKBKG, TFEB, TNFRSF13C, SCYL3, ZNF396,
MUS81, CLEC17A, HLA-DQB1, PAX5, COLEC11, PLAAT4, IER5, FSD2, PRMT2IP, SYMPK, MNT, IQGAP2, TNFRSF14, TACC1, PABPC1P4, XXBAC-BPG246D15.9, CD40, RLIG1, SUPT7L, RPL30P4, SLC25A48, ENTPD6, IRF5, PIDD1, C20orf204,
NFKB2, CD79A, CTD-2287O16.1, TMEM52B, DUSP5, XIAP, RP11-371A22.1, ITGB1BP1, TRAF1, BLK, FCRL3, BTG2, PRKD2, PDGFRB, CYS1, ADGRA2, RP11-134G8.6, PARVB, CR2, PTK2B, LY75, TRAF3, TRAF4, HLA-DRB1, SHE,
WNT10A, TPTE2P6, AKTIP, CH507-9B2.1, RASSF5, EMILIN1, TLR7, CCN5, MYO9B, TIPE2, MGLL, MYO1C, RBMS2, SHROOM4, P2RY8, MSC, MEI1, IDI1, EHD4, CCDC88C, FMNL3, CD48, EFEMP2, TIGIT, SBNO2,
ABHD17A, VENTX, WDR11, TNIP1, HLA-DQA1, CD300A, CD19, AMPD2, MEPCE, TLE5, FBXO24, SLAMF1, P2RY10, FSAF1, UPK3BL1, SH2B1, TSPAN33, TBC1D27P, SIK3, CD248, MAP4K1, HLA-DOA, MXRA8, RALY, HEPACAM,
ATG4B, FBXL12, GBA2, BTN3A3, L3MBTL4, BHLHE40, COL6A2, KANK2, RP11-234N17.1, CXCL16, BCL2, ULK3, MYO15A, ATF5, COL6A1, INPP5D, FAM111A, AC009413.2, HLA-DRB3, ZMAT3, MRGPRF, RP11-330H6.5, EHD2, C11orf24, SLC35E2A,
IZUMO4, GOLGA3, CLECL1, HLA-H, MIDEAS, UBALD2, PPAN, PCMTD1, IGHVII-20-3, UBE2Q2, MOB3A, ANTKMT, CIITA, GSDME, CARMIL2, TIFA, KDM4B, PTPN6, HLA-A, BHLHE22, CHPF2, MYL9, TRAPPC5, MYH9, RAB4B

Transcription factor: HIC1 (HIC ZBTB transcriptional repressor 1)
